T-cell differentiation antigen CD6 (TP120)
Therapeutic Target Database, clinical trial target

Gene: CD6
Synonyms: T12
Function: Contributes to signaling cascades triggered by activation of the TCR/CD3 complex. Functions as costimulatory molecule; promotes T-cell activation and proliferation. Contributes to the formation and maturation of the immunological synapse. Functions as calcium-dependent pattern receptor that binds and aggregates both Gram-positive and Gram-negative bacteria. Binds both lipopolysaccharide (LPS) from Gram-negative bacteria and lipoteichoic acid from Gram-positive bacteria. LPS binding leads to the activation of signaling cascades and down-stream MAP kinases. Mediates activation of the inflammatory response and the secretion of pro-inflammatory cytokines in response to LPS. Cell adhesion molecule that mediates cell-cell contacts and regulates T-cell responses via its interaction with ALCAM/CD166.

Drugs by highest clinical status
Phase 3: Itolizumab
